Organism: Mus musculus
Source: miEAA, miRTarBase mature

microRNAs (19):
- mmu-miR-511-3p
- mmu-miR-466p-5p
- mmu-miR-467f
- mmu-miR-344e-3p
- mmu-miR-344d-3p
- mmu-miR-5101
- mmu-miR-1198-5p
- mmu-miR-362-3p
- mmu-miR-329-3p
- mmu-miR-466e-5p
- mmu-miR-374b-5p
- mmu-miR-466f-3p
- mmu-miR-669f-3p
- mmu-miR-410-3p
- mmu-miR-466i-3p
- mmu-miR-338-5p
- mmu-miR-1187
- mmu-miR-669b-5p
- mmu-miR-466a-5p

microRNA set: Fam46a
